Organism: Homo sapiens
Source: RegNetwork

Targets (3):
CD40, ERBB2, ETS1

Regulator: XRCC5 (X-ray repair cross complementing 5)
